Organism: Mus musculus
Source: PathWhiz, Enrichment Map gene sets
Note: members projected from human orthologs

Genes (10):
Anpep, Casp7, Gclc, Gclm, Ggt6, Gpx1, Gsr, Gss, Gsto2, Oplah

Pathway: 5-Oxoprolinuria
Identifier: PW000074
